Organism: Aspergillus nidulans FGSC A4
Source: Gene Ontology annotations
Aspect: biological process
Evidence codes: IBA biological aspect of ancestor; IEA electronic annotation

Genes annotated directly (2):
- ANIA_06254 (protein dicA): involved in, IBA
- ANIA_07287 (protein acuL): involved in, IEA

GO term: succinate transmembrane transport
The process in which succinate is transported across a membrane.
Identifier: GO:0071422
Synonyms: succinate membrane transport; transmembrane succinate transport
Parent terms: is a succinate transport; is a carboxylic acid transmembrane transport
